# PLK2

Organism: Homo sapiens
Source: Harmonizome dataset Pathway Commons Protein-Protein Interactions
Set type: interacting protein
Association: protein-protein associations from low-throughput or high-throughput protein-protein interaction data
Measurement: association by data aggregation

polo-like kinase 2. The protein encoded by this gene is a member of the polo family of serine/threonine protein kinases that have a role in normal cell division. This gene is most abundantly expressed in testis, spleen and fetal tissues, and its expression is inducible by serum, suggesting that it may also play an important role in cells undergoing rapid cell division. Alternatively spliced transcript variants encoding different isoforms have been found for this gene. [provided by RefSeq, Nov 2011] (NCBI Entrez Gene Database, 10769)

Genes (16):
- PLK1 (polo like kinase 1)
- SNCB (synuclein beta)
- DLGAP4 (DLG associated protein 4)
- CPAP (centrosome assembly and centriole elongation protein)
- YWHAE (tyrosine 3-monooxygenase/tryptophan 5-monooxygenase activation protein epsilon)
- CIB1 (calcium and integrin binding 1)
- CASK (calcium/calmodulin dependent serine protein kinase)
- MPP3 (MAGUK p55 scaffold protein 3)
- FBXW7 (F-box and WD repeat domain containing 7)
- CALU (calumenin)
- UBC (ubiquitin C)
- SNCA (synuclein alpha)
- ELP1 (elongator acetyltransferase complex subunit 1)
- HNF4A (hepatocyte nuclear factor 4 alpha)
- NEDD4 (NEDD4 E3 ubiquitin protein ligase)
- APP (amyloid beta precursor protein)

Link: http://www.ncbi.nlm.nih.gov/gene/10769
